Gene group: Mitochondrial complex i intermediate assembly complex (MCIA)
Species: Drosophila melanogaster
Database: FlyBase gene groups
Identifier: FBgg0001964

Members (5):
- CG13392 (uncharacterized protein)
- CG4627 (uncharacterized protein)
- CIA30 (Complex I intermediate-associated protein, 30 kDa)
- ECSIT (ECSIT)
- Egm (Enigma)
